Organism: Homo sapiens
Source: miEAA, NPInter mature

microRNAs (10):
- hsa-miR-382-5p
- hsa-miR-5195-3p
- hsa-miR-5688
- hsa-miR-495-3p
- hsa-miR-330-3p
- hsa-miR-145-3p
- hsa-miR-376b-3p
- hsa-miR-487a-3p
- hsa-miR-376a-3p
- hsa-miR-154-3p

microRNA set: NONHSAG044958
